negative regulation of the force of heart contraction by chemical signal
Sus scrofa, Gene Ontology annotations

Any process which decreases the force of heart muscle contraction mediated by chemical signaling, hormonal, autocrine or paracrine.

Identifier: GO:0003108
Parent terms: is a regulation of the force of heart contraction by chemical signal; is a negative regulation of heart contraction
Aspect: biological process
Evidence codes: IEA electronic annotation

Genes annotated directly (1):
- GRK2 (G protein-coupled receptor kinase 2): involved in, IEA
